Relations of Homo sapiens TSPYL5 in MSigDB transcription factor motif sets, through Pathway Commons

TSPYL5 has its expression controlled by ATF1; E4F1; PAX3.